Organism: Homo sapiens
Source: Harmonizome dataset GeneRIF Biological Term Annotations
Set type: biological term
Association: gene-biological term associations from literature-supported statements describing functions of genes
Measurement: association by literature curation

Genes (83):
SERPINE1 RHD APOBEC3G FMR1 STAT3 MC1R IL17A CRP CXCR4 FOXP3 FTO F13A1 CD34 FCER2 EPHA2 THBS1 SF3B1 ACE CD40LG JAK2 ERBB2 ITPA IMPDH2 INHBB LINGO1
LEP ERCC3 HBS1L HAMP VIP IGF1 CHRNA4 CXCL8 CD4 SELL MMP9 RNASE3 BAK1 IL33 MTRR ICAM3 IL18 IL10 MTHFR IL2RG TIRAP IL13 BCL2 CCL5 MYB
EDN1 ETS1 VEGFA HLA-B CHI3L1 TP53 CSF2 IL7 ID1 ABCB1 MYH9 VCAM1 ALOX5 FCN1 EPCAM ROS1 IL21 MPO VWF WDR36 ZNF175 CSF3 SELP SLC30A1 CEL
IL6 F5 DPP4 CSF1 SELE ACKR1 IL2 ASXL1

Gene list: counts
